Organism: Homo sapiens
Source: Harmonizome dataset ENCODE Histone Modification Site Profiles (part 2 of 2)
Set type: histone modification site profile
Association: gene-histone modification site profile associations by modification of histone near gene in cell line
Measurement: histone DNA-binding by ChIP-seq

Genes, continued:
MRNIP, MROH6, MRPL10, MRPL11, MRPL12, MRPL13, MRPL15, MRPL16, MRPL17, MRPL2, MRPL21, MRPL23, MRPL24, MRPL27, MRPL28, MRPL3, MRPL38, MRPL39, MRPL4, MRPL43, MRPL45, MRPL45P2, MRPL46, MRPL51, MRPL52,
MRPL53, MRPL54, MRPL57, MRPL58, MRPL9, MRPS11, MRPS12, MRPS14, MRPS15, MRPS17, MRPS18C, MRPS23, MRPS24, MRPS26, MRPS31, MRPS33, MRPS34, MRPS7, MRTO4, MSL1, MSL3, MSL3B, MSRB1, MSRB2, MST1,
MST1R, MSTO1, MSTO2P, MTA2, MTA3, MTBP, MTCH2, MTCL1, MTCP1, MTERF1, MTERF4, MTFMT, MTFP1, MTG1, MTHFSD, MTIF2, MTMR10, MTMR14, MTMR4, MTMR6, MTOR, MTRES1, MTRF1, MTRNR2L1, MTSS2,
MTTP, MTX1, MUC1, MUL1, MUM1, MUS81, MUTYH, MVB12A, MVD, MVK, MXD1, MXD3, MXD4, MXRA7, MXRA8, MYBBP1A, MYBL1, MYBL2, MYCBP, MYD88, MYDGF, MYH7B, MYL11, MYL12B, MYL6,
MYLK-AS1, MYLK3, MYO1C, MYO9A, MYOM1, MYPOP, MYRF-AS1, MZF1, MZT1, MZT2A, MZT2B, N4BP2, NAA10, NAA38, NAA60, NAA80, NABP2, NAGA, NAGK, NAGLU, NAP1L5, NAPEPLD, NAPRT, NARF, NARS1,
NARS2, NAT14, NAT9, NAXE, NBN, NBPF1, NBPF15, NBPF3, NBR1, NBR2, NCAPD2, NCBP1, NCBP2, NCBP3, NCDN, NCKAP1L, NCKAP5L, NCKIPSD, NCSTN, NDC80, NDE1, NDRG2, NDRG3, NDST2, NDUFA1,
NDUFA12, NDUFA2, NDUFA3, NDUFA6, NDUFA7, NDUFA9, NDUFAF1, NDUFAF3, NDUFAF8, NDUFB4, NDUFB6, NDUFB7, NDUFB8, NDUFS7, NDUFS8, NDUFV1, NECAB3, NEDD1, NEDD4, NEDD8, NEDD8-MDP1, NEFH, NEIL2, NEK11, NEK2,
NEK4, NEK9, NELFB, NEMF, NEMP1, NEMP2, NES, NEU1, NEURL2, NEURL4, NFATC2IP, NFIX, NFKB2, NFKBIA, NFKBIB, NFKBID, NFKBIE, NFKBIL1, NFRKB, NFU1, NFXL1, NFYA, NGDN, NGLY1, NHEJ1,
NHERF2, NHP2, NHSL3, NICN1, NICOL1, NIF3L1, NINJ1, NIPAL3, NIPSNAP1, NIPSNAP2, NIPSNAP3A, NIPSNAP3B, NISCH, NIT1, NIT2, NKAP, NKAPD1, NKAPP1, NKIRAS1, NLE1, NLRP2, NME3, NME4, NME6, NME7,
NMNAT1, NMNAT3, NMRK1, NMT1, NMT2, NNAT, NNMT, NOC2L, NOC3L, NOC4L, NOD1, NOL11, NOL12, NOL3, NOL4L, NOL6, NOL8, NOL9, NOMO2, NOP10, NOP16, NOP2, NOP53, NOP56, NOP58,
NOP9, NOSIP, NOTCH2NLA, NOTUM, NPC2, NPHP3, NPHP3-ACAD11, NPHP3-AS1, NPHP4, NPL, NPM3, NPRL2, NPRL3, NQO1, NR1D1, NR1D2, NR1H3, NR2C2AP, NR4A2, NRARP, NRAS, NRBP2, NRDE2, NRSN2, NSA2,
NSDHL, NSMCE1, NSMCE2, NSMCE3, NSMCE4A, NSMF, NSUN3, NSUN5, NSUN5P2, NSUN6, NT5C, NT5C3B, NT5DC1, NT5DC2, NT5M, NTAN1, NTAQ1, NTHL1, NTPCR, NTRK1, NUB1, NUBP1, NUBP2, NUBPL, NUCB1,
NUCB2, NUDCD2, NUDT1, NUDT12, NUDT13, NUDT15, NUDT16, NUDT16L1, NUDT16L2P, NUDT18, NUDT19, NUDT7, NUDT8, NUF2, NUFIP1, NUMBL, NUP107, NUP133, NUP210L, NUP50, NUP85, NUP88, NXF1, NXT1, NXT2,
OAF, OAZ3, OBSL1, OCEL1, ODAD3, ODAD4, ODF2, ODR4, OFD1, OGFOD2, OGFOD3, OGFR, OGG1, OLMALINC, OMA1, OPA3, OPHN1, OPRL1, OR13H1, OR4K5, OR4M2, OR52A5, ORAI2, ORAI3, ORC1,
ORMDL3, OS9, OSBPL11, OSBPL5, OSBPL7, OSGEPL1, OSGIN1, OSR2, OSTF1, OSTM1, OTUB1, OTX1, OVCA2, OXA1L, OXLD1, OXNAD1, OXSM, P2RX1, P2RX4, P2RX6, P3H1, P3H3, P4HTM, PAAF1, PABIR1,
PABIR3, PABPC1L, PABPC4L, PACC1, PACRGL, PACS2, PAF1, PAFAH1B3, PAFAH2, PAGE1, PAGE5, PAGR1, PAICS, PALB2, PALMD, PAN2, PAPOLG, PAQR3, PAQR4, PARD3, PARD6A, PARP14, PARP16, PARP2, PARP3,
PARP6, PARP9, PARS2, PASK, PATZ1, PAXIP1, PAXX, PBRM1, PC, PCBD1, PCBD2, PCBP1, PCBP1-AS1, PCCA, PCDH9, PCED1A, PCED1B, PCGF1, PCGF2, PCGF5, PCGF6, PCIF1, PCK2, PCLAF, PCNA,
PCNA-AS1, PCNT, PCNX3, PCOLCE, PCOTH, PCSK6, PCYOX1, PCYOX1L, PCYT2, PDAP1, PDCD11, PDCD2L, PDCD5, PDCL3, PDE4A, PDE4DIP, PDE6D, PDGFA, PDHB, PDP2, PDPR, PDRG1, PDSS2, PDXDC1, PDXDC2P-NPIPB14P,
PDZD11, PEA15, PEBP1, PECR, PEMT, PER1, PER2, PET100, PET117, PEX1, PEX10, PEX11B, PEX12, PEX13, PEX16, PEX19, PEX26, PEX5, PEX6, PEX7, PFAS, PFDN1, PFDN2, PFDN5, PFKL,
PFN4, PGAM5, PGAP3, PGAP6, PGBD1, PGBD3, PGBD4, PGGHG, PGLS, PGM2, PGP, PGPEP1, PHAX, PHB1, PHB2, PHC1, PHC3, PHETA1, PHF2P1, PHF7, PHF8, PHKA1, PHKA2, PHKG2, PHLDA1,
PHLDA2, PHOSPHO2, PHOSPHO2-KLHL23, PHPT1, PI4KB, PIAS3, PIAS4, PIBF1, PIF1, PIGA, PIGB, PIGF, PIGG, PIGM, PIGO, PIGQ, PIGT, PIGU, PIGX, PIGY, PIGZ, PIH1D1, PIH1D2, PIK3R3, PIKFYVE,
PIM3, PIN1, PIN4, PIP4K2C, PIP5K1A, PIP5KL1, PIR, PIR-FIGF, PITHD1, PITPNM1, PITPNM2, PITRM1, PIWIL4, PKD2L2, PKLR, PKMYT1, PKN1, PKN3, PKNOX1, PKP3, PLA2G15, PLA2G6, PLAG1, PLAGL1, PLAU,
PLBD1, PLBD2, PLCD3, PLCXD1, PLD3, PLEKHA2, PLEKHA8, PLEKHF1, PLEKHG2, PLEKHG4, PLEKHH3, PLEKHM1P1, PLEKHO1, PLGRKT, PLIN3, PLK1, PLK3, PLOD3, PLPBP, PLPP6, PLPPR2, PLPPR3, PLRG1, PLS1, PLSCR3,
PLTP, PLXNA3, PLXNB1, PLXNB3, PMAIP1, PMEL, PMF1, PMF1-BGLAP, PMM1, PMM2, PMPCA, PMS2, PMS2P4, PMS2P5, PMVK, PNKD, PNMA8A, PNMT, PNN, PNPLA2, PNPO, PNRC1, POC1A, PODNL1, PODXL2,
POFUT2, POGLUT1, POLB, POLD2, POLD3, POLD4, POLDIP2, POLE, POLE3, POLE4, POLH, POLI, POLL, POLQ, POLR1G, POLR2A, POLR2C, POLR2E, POLR2F, POLR2G, POLR2H, POLR2I, POLR2J3, POLR2J4, POLR2K,
POLR2M, POLR3A, POLR3C, POLR3D, POLR3F, POLR3G, POLR3GL, POLRMT, POM121, POM121C, POMT1, POMT2, POMZP3, PON2, POP1, POP4, POP5, POP7, POPDC3, PORCN, POTEF, POU6F1, PPAN, PPAN-P2RY11, PPARA,
PPAT, PPBPP2, PPCDC, PPCS, PPDPF, PPFIA3, PPIA, PPIB, PPID, PPIE, PPIH, PPIL3, PPIL6, PPM1E, PPP1CA, PPP1R13L, PPP1R14A, PPP1R21, PPP1R26, PPP1R27, PPP1R3B, PPP1R3D, PPP1R3F, PPP1R7, PPP2R1B,
PPP2R2D, PPP2R3B, PPP2R5B, PPP2R5D, PPP3CA, PPP4C, PPP4R1L, PPP6R2, PPWD1, PRCP, PRDM10, PRDM10-DT, PRDM4, PRDX2, PRDX5, PREB, PRECSIT, PRELID1, PRELID3A, PRF1, PRICKLE4, PRIM1, PRIM2, PRKACA, PRKACB,
PRKAG1, PRKAR2A, PRKCD, PRKCH, PRKCQ, PRKCSH, PRKD2, PRKRIP1, PRMT5, PRMT6, PRMT7, PRMT9, PROCA1, PRORSD1P, PROSER2, PROSER3, PRPF18, PRPF19, PRPF31, PRPF38A, PRPF6, PRPF8, PRPSAP1, PRR12, PRR13,
PRR14, PRR19, PRR5-ARHGAP8, PRSS21, PRTFDC1, PRUNE1, PRXL2B, PRXL2C, PSAT1, PSD, PSD4, PSEN2, PSENEN, PSIP1, PSKH1, PSMB10, PSMB4, PSMB6, PSMC1, PSMC3, PSMC4, PSMC5, PSMD13, PSMD2, PSMD3,
PSMD7, PSMD8, PSME1, PSME2, PSME3, PSMG3, PSPC1, PSPN, PSRC1, PSTK, PSTPIP2, PTCD1, PTGDR2, PTGR2, PTGS1, PTMA, PTMS, PTOV1, PTPA, PTPDC1, PTPN18, PTPN21, PTPN6, PTPN7, PTRH1,
PTRHD1, PTS, PTTG1, PUS1, PUS10, PUS3, PVR, PWP1, PWWP2A, PWWP2B, PXK, PXMP2, PXMP4, PYCARD, PYCR1, PYCR2, PYCR3, PYGB, PYGL, PYROXD1, QARS, QDPR, QNG1, QPCTL, QTGAL,
QTRT1, R3HCC1, RAB11B, RAB11FIP3, RAB11FIP5, RAB13, RAB1B, RAB20, RAB22A, RAB24, RAB29, RAB2B, RAB30, RAB3A, RAB3IP, RAB40C, RAB43, RAB4B, RAB4B-EGLN2, RAB5B, RAB5IF, RAB6B, RAB8A, RABEPK, RABGGTA,
RABIF, RABL3, RAD21L1, RAD23A, RAD51, RAD51AP1, RAD51B, RAD51C, RAD51D, RAD54L, RAD54L2, RAD9A, RADIL, RALGAPA1, RAMAC, RAN, RANBP10, RANGAP1, RAPGEF2, RARS1, RASGRP4, RASIP1, RASSF7, RAVER1, RB1,
RBAK, RBAK-RBAKDN, RBBP4, RBBP8, RBCK1, RBFA, RBFOX2, RBIS, RBKS, RBL2, RBM15B, RBM19, RBM22, RBM34, RBM41, RBM42, RBM43, RBM45, RBM48, RBM5, RBM7, RBM8A, RBMX2, RBP5, RBSN,
RBX1, RCAN1, RCBTB1, RCBTB2, RCC1L, RCCD1, RCE1, RCOR3, RDH10, RECQL, RECQL4, RECQL5, REDIC1, REEP4, REEP6, RELA, RENBP, RETREG2, RETSAT, REX1BD, RFC2, RFC3, RFC4, RFNG, RFPL4B,
RFT1, RFX2, RFX5, RFXANK, RFXAP, RGCC, RGL2, RGS19, RGS5, RHBDD2, RHBDL1, RHD, RHEBL1, RHNO1, RHOT2, RHPN1, RHPN1-AS1, RHPN2, RIC8A, RIDA, RILP, RILPL1, RILPL2, RINT1, RIOK1,
RIOK2, RIOX1, RIPK1, RIPK2, RIPOR1, RIT1, RITA1, RMC1, RMDN1, RMI2, RMND1, RMND5A, RMP64, RMRP, RNASE1, RNASEH1, RNASEH2A, RNASEH2C, RNASEK, RNASEK-C17orf49, RNASEL, RNASET2, RNF103-CHMP3, RNF113A, RNF115,
RNF123, RNF166, RNF181, RNF185, RNF187, RNF19B, RNF20, RNF213, RNF216P1, RNF25, RNF31, RNF40, RNF41, RNFT1, RNFT2, RNU6ATAC, ROCK1P1, ROGDI, ROM1, RPA1, RPA2, RPAIN, RPAP1, RPAP2, RPGR,
RPGRIP1L, RPL10, RPL10A, RPL12, RPL13, RPL13A, RPL13AP5, RPL14, RPL15, RPL17, RPL17-C18orf32, RPL18, RPL18A, RPL19, RPL22, RPL22L1, RPL23AP53, RPL26, RPL26L1, RPL27, RPL28, RPL29, RPL30, RPL32P3, RPL39L,
RPL41, RPL6, RPL7, RPL7A, RPL9, RPLP1, RPLP2, RPP14, RPP25, RPP25L, RPP30, RPP40, RPPH1, RPS11, RPS12, RPS13, RPS15, RPS16, RPS2, RPS20, RPS21, RPS23, RPS26, RPS27, RPS27A,
RPS27L, RPS28, RPS2P32, RPS5, RPS6, RPS6KA4, RPS6KB2, RPS6KL1, RPS8, RPSA, RPUSD1, RPUSD2, RPUSD3, RRAGA, RRAGB, RRAGC, RRM2B, RRN3, RRN3P3, RRP12, RRP7A, RRP7BP, RRP9, RSAD1, RSPH3,
RSU1, RTCA, RTCB, RTEL1, RTEL1-TNFRSF6B, RTKN, RTL6, RTL8A, RTL8C, RTRAF, RTTN, RUFY1, RUNDC1, RUNX2, RUSC1, RUSC1-AS1, RUSF1, RUVBL2, RWDD2A, RWDD2B, RWDD4, RXYLT1, RYR1, S100A1, S100A11,
S100A13, S100A4, S100A6, S100PBP, S1PR2, SAC3D1, SACK1A, SACK1G, SAGE1, SAMD1, SAMD10, SAMD13, SAMHD1, SAMM50, SANBR, SAP130, SAP18, SAP30, SAP30BP, SAP30L, SAPCD2, SAR1B, SARS2, SART1, SAT1,
SAXO2, SAXO6, SAYSD1, SBDS, SBDSP1, SBF2, SBNO1, SC5D, SCAF1, SCAMP2, SCAMP3, SCAND1, SCARNA1, SCARNA16, SCARNA17, SCARNA2, SCARNA9L, SCCPDH, SCG3, SCLT1, SCLY, SCNM1, SCO2, SCP2, SCRIB,
SCRN2, SCRN3, SCYL1, SDCBP2, SDF2L1, SDHAF1, SDHAF2, SDHAF4, SDHAP1, SDHAP2, SDHAP3, SDHC, SDHD, SDR39U1, SDSL, SEC11C, SEC14L1, SEC22A, SEC23A, SEC23B, SEC24D, SEC31A, SEC61A2, SEC61B, SECISBP2,
SECTM1, SELENBP1, SELENOK, SELENON, SELENOO, SELENOS, SELENOW, SEMA3F, SEMA4C, SENP2, SENP3, SENP3-EIF4A1, SENP8, SEPHS1, SEPHS2, SEPSECS, SEPTIN7P2, SEPTIN7P9, SERAC1, SERF2-C15ORF63, SERGEF, SERHL, SERHL2, SERINC4, SERINC5,
SERPINB1, SERPINB9, SERPIND1, SERPINF1, SERPINH1, SERTAD1, SERTAD3, SETD1A, SETD1B, SETD4, SETD6, SETD9, SETDB1, SF1, SF3A2, SF3A3, SF3B4, SF3B5, SF3B6, SFI1, SFN, SFR1, SFSWAP, SFT2D3, SFXN2,
SFXN4, SGF29, SGO1, SGPL1, SGPP1, SGSH, SGSM3, SH2B1, SH2D2A, SH2D3A, SH3BGR, SH3BGRL3, SH3BP1, SH3BP5L, SH3GL3, SHCBP1, SHKBP1, SHLD1, SHMT1, SHMT2, SHOX2, SHPK, SHROOM1, SIDT2, SIGMAR1,
SIK1, SIKE1, SIN3B, SIPA1, SIPA1L3, SIRT2, SIRT3, SIRT5, SIRT6, SIVA1, SIX5, SKIC8, SKP2, SLC12A4, SLC12A6, SLC12A9, SLC13A3, SLC16A13, SLC16A5, SLC16A9, SLC17A5, SLC18B1, SLC1A4, SLC22A4, SLC22A5,
SLC25A10, SLC25A12, SLC25A14, SLC25A15, SLC25A16, SLC25A19, SLC25A20, SLC25A22, SLC25A23, SLC25A24, SLC25A29, SLC25A30, SLC25A32, SLC25A39, SLC25A4, SLC25A40, SLC25A43, SLC25A44, SLC25A46, SLC25A5, SLC25A5-AS1, SLC25A53, SLC25A6, SLC26A1, SLC26A11,
SLC26A2, SLC26A6, SLC27A2, SLC27A4, SLC27A5, SLC29A1, SLC29A3, SLC2A4RG, SLC2A8, SLC30A6, SLC30A7, SLC35A1, SLC35A3, SLC35A4, SLC35B1, SLC35B3, SLC35B4, SLC35D1, SLC35D4, SLC35E2B, SLC35E3, SLC35F5, SLC35G1, SLC35G2, SLC35G6,
SLC35H1, SLC36A1, SLC36A4, SLC38A12, SLC38A6, SLC38A7, SLC38A9, SLC39A11, SLC39A13, SLC39A14, SLC41A1, SLC44A2, SLC45A3, SLC45A4, SLC46A1, SLC49A3, SLC49A4, SLC4A1AP, SLC50A1, SLC52A2, SLC61A1, SLC66A1, SLC66A2, SLC66A3, SLC67A1-AS,
SLC67A2, SLC68A1, SLC6A19, SLC6A8, SLC6A9, SLC71A2, SLC7A6OS, SLC8B1, SLC9A2, SLC9A3-OT1, SLC9A8, SLC9B1, SLC9B2, SLC9D1, SLEAR, SLF2, SLFN14, SLIRP, SLU7, SMAD7, SMAGP, SMAP1, SMARCB1, SMARCC2, SMARCD1,
SMC2, SMC6, SMCR5, SMCR8, SMDT1, SMG5, SMG6, SMG8, SMG9, SMIM10, SMIM11, SMIM12, SMIM14, SMIM15, SMIM20, SMIM26, SMIM8, SMPD1, SMPD2, SMPD4, SMU1, SMUG1, SMYD4, SMYD5, SNAI3,
SNAPC2, SNAPC4, SNAPIN, SNCG, SNF8, SNHG11, SNHG12, SNHG15, SNHG20, SNHG5, SNHG6, SNHG7, SNHG8, SNHG9, SNIP1, SNORA10, SNORA11B, SNORA13, SNORA16A, SNORA17A, SNORA17B, SNORA19, SNORA21, SNORA24, SNORA26,
SNORA27, SNORA28, SNORA2B, SNORA31, SNORA33, SNORA36A, SNORA38, SNORA3B, SNORA4, SNORA44, SNORA46, SNORA48, SNORA50A, SNORA50C, SNORA51, SNORA6, SNORA60, SNORA61, SNORA63, SNORA64, SNORA65, SNORA68, SNORA69, SNORA70, SNORA71C,
SNORA71E, SNORA79, SNORA7A, SNORA7B, SNORA80B, SNORA80E, SNORA81, SNORA9, SNORD10, SNORD100, SNORD101, SNORD102, SNORD104, SNORD105, SNORD105B, SNORD110, SNORD117, SNORD11B, SNORD126, SNORD12C, SNORD138, SNORD139, SNORD15B, SNORD17, SNORD1A,
SNORD1B, SNORD2, SNORD21, SNORD24, SNORD32A, SNORD33, SNORD34, SNORD35A, SNORD35B, SNORD36A, SNORD36B, SNORD36C, SNORD37, SNORD38A, SNORD38B, SNORD42A, SNORD43, SNORD45A, SNORD45B, SNORD46, SNORD49A, SNORD49B, SNORD4A, SNORD4B, SNORD50A,
SNORD50B, SNORD54, SNORD55, SNORD58A, SNORD58B, SNORD58C, SNORD60, SNORD65, SNORD68, SNORD69, SNORD70, SNORD72, SNORD73A, SNORD74, SNORD75, SNORD76, SNORD77, SNORD82, SNORD83A, SNORD87, SNORD88C, SNORD93, SNORD98, SNORD99, SNPH,
SNRNP27, SNRNP35, SNRNP40, SNRNP48, SNRPB2, SNRPD2, SNRPG, SNTA1, SNTB2, SNUPN, SNX1, SNX10, SNX15, SNX17, SNX19, SNX22, SNX27, SNX29, SNX30, SNX4, SOAT1, SOCS1, SOCS3, SOCS4, SOCS7,
SOHLH2, SORBS1, SORD, SOSTDC1, SOX12, SOX18, SP140L, SP2, SPA17, SPACA5, SPAG4, SPAG5, SPAG5-AS1, SPAG7, SPAG8, SPAST, SPATA24, SPATA2L, SPATA33, SPCS1, SPDYC, SPG11, SPG21, SPHK1, SPHK2,
SPI1, SPICE1, SPIN2B, SPIN3, SPINDOC, SPIRE2, SPMIP4, SPNS1, SPOUT1, SPPL2A, SPR, SPRING1, SPRYD3, SPRYD4, SPRYD7, SPSB3, SQSTM1, SRCAP, SRM, SRP14, SRP19, SRP68, SRPRA, SRR, SRRD,
SRRM5, SRSF2, SRSF8, SRSF9, SSH1, SSMEM1, SSR2, SSR4, SSRP1, SSX1, SSX3, SSX8P, ST20, ST20-AS1, ST20-MTHFS, ST3GAL1, ST3GAL5, ST6GALNAC4, STAG1, STAG3L2, STAG3L4, STAM2, STAR, STARD10, STARD5,
STARD8, STARD9, STAT1, STAT2, STAT6, STAU2, STBD1, STEAP1B, STEAP3, STEEP1, STIL, STK11IP, STK16, STK36, STMN3, STN1, STOML1, STOML2, STPG1, STRA13, STRADA, STRADB, STRIP1, STUB1, STX12,
STX17, STX1A, STX4, STXBP1, STXBP2, STXBP3, SUGP1, SUGT1, SUMF1, SUN2, SUOX, SUPT20H, SUPT4H1, SUPT7L, SURF1, SURF2, SURF6, SVIP, SWAP70, SWI5, SWSAP1, SWT1, SYMPK, SYNGR1, SYNGR2,
SYNGR4, SYS1, SYS1-DBNDD2, SYVN1, SZT2, TAB1, TACO1, TADA2A, TADA3, TAF11, TAF12, TAF13, TAF1C, TAF3, TAF5, TAF6, TAF6L, TAF7, TAF9B, TAFAZZIN, TAMM41, TANGO6, TAOK2, TARBP1, TARBP2,
TARS2, TARS3, TAS2R19, TAS2R46, TASP1, TAX1BP3, TBC1D10A, TBC1D13, TBC1D17, TBC1D2, TBC1D22A, TBC1D25, TBC1D2B, TBC1D31, TBC1D7, TBC1D9B, TBCB, TBCC, TBCEL, TBCK, TBKBP1, TBL2, TBL3, TBX6, TBXA2R,
TCEAL1, TCEAL9, TCEANC, TCF15, TCHP, TCIRG1, TCP11L1, TCTN3, TDP1, TDP2, TDRG1, TDRKH, TEAD2, TEAD4, TECPR1, TECPR2, TEDC2, TEFM, TEKT4P2, TELO2, TEN1, TEN1-CDK3, TENT5A, TEP1, TEPSIN,
TERC, TERF2, TERF2IP, TESC, TESK1, TESK2, TESMIN, TEX14, TEX22, TEX261, TEX264, TEX30, TFB1M, TFIP11, TFPT, TFR2, TGDS, TGFBR3, TGIF2-RAB5IF, TGM2, THADA, THAP1, THAP4, THAP5, THAP7,
THAP7-AS1, THAP8, THBS3, THEM4, THEM6, THEMIS2, THG1L, THNSL1, THOC1, THOC3, THOC5, THOC6, THOC7, THSD1P1, THUMPD1, THYN1, TICAM1, TIFA, TIGD1, TIGD2, TIGD7, TIMELESS, TIMM10, TIMM10B, TIMM13,
TIMM17A, TIMM22, TIMM23, TIMM29, TIMM44, TIMM50, TIMM8A, TIMM8B, TIMP1, TINF2, TIPE1, TIPIN, TIRAP, TJAP1, TK1, TK2, TKFC, TLCD3A, TLK2, TLNRD1, TM2D1, TM4SF19, TM4SF19-DYNLT2B, TM7SF3, TM9SF1,
TMA7, TMCC1, TMCO6, TMED1, TMED4, TMED9, TMEM101, TMEM102, TMEM106B, TMEM106C, TMEM107, TMEM108, TMEM115, TMEM120A, TMEM128, TMEM134, TMEM141, TMEM143, TMEM144, TMEM147, TMEM150A, TMEM156, TMEM158, TMEM160, TMEM161A,
TMEM169, TMEM17, TMEM177, TMEM179B, TMEM18, TMEM185B, TMEM186, TMEM192, TMEM198, TMEM198B, TMEM205, TMEM208, TMEM214, TMEM216, TMEM219, TMEM230, TMEM231, TMEM234, TMEM237, TMEM238, TMEM242, TMEM25, TMEM256, TMEM256-PLSCR3, TMEM267,
TMEM268, TMEM35B, TMEM39A, TMEM39B, TMEM41A, TMEM44, TMEM52, TMEM62, TMEM67, TMEM70, TMEM74B, TMEM79, TMEM87A, TMEM88, TMEM9, TMEM94, TMEM98, TMSB10, TMSB4X, TMTC4, TMUB2, TMX3, TMX4, TNFAIP1, TNFAIP2,
TNFRSF8, TNFSF9, TNK2, TNPO1, TNRC18, TNRC6B, TNS2, TOB1, TOB2, TOB2P1, TOE1, TOM1, TOM1L1, TOMM22, TOMM40L, TOMM6, TONSL, TOP1MT, TOP2A, TOP3A, TOP6BL, TOPBP1, TOR1A, TOR1B, TOR2A,
TOR3A, TOR4A, TOX4, TP53, TP53I13, TP53I3, TP53INP1, TP53TG1, TPCN1, TPCN2, TPD52L2, TPGS1, TPGS2, TPK1, TPMT, TPP1, TPR, TPRKB, TRABD, TRADD, TRAF3IP2, TRAF7, TRAIP, TRAK2, TRAPPC1,
TRAPPC11, TRAPPC12, TRAPPC13, TRAPPC14, TRAPPC2, TRAPPC2L, TRAPPC5, TRAPPC6A, TRAPPC6B, TRAPPC9, TRIAP1, TRIB1, TRIM14, TRIM21, TRIM23, TRIM25, TRIM3, TRIM37, TRIM38, TRIM46, TRIM5, TRIM56, TRIM6-TRIM34, TRIM65, TRIM68,
TRIM7, TRIP10, TRIP6, TRIQK, TRIR, TRMT10A, TRMT10B, TRMT112, TRMT1L, TRMT2B, TRMT44, TRMT5, TRMT6, TRMT61A, TRMU, TRNAU1AP, TRNT1, TROAP, TRPC1, TRPM4, TRRAP, TRUB1, TRUB2, TSACC, TSC1,
TSC2, TSEN34, TSEN54, TSFM, TSG101, TSGA10, TSKS, TSLIG1, TSLIG3C, TSN, TSNARE1, TSNAXIP1, TSPAN31, TSPO, TSPYL2, TSPYL4, TSR2, TSR3, TSSC4, TSSK4, TST, TSTD2, TTC12, TTC14, TTC16,
TTC19, TTC23, TTC28, TTC31, TTC33, TTC38, TTC5, TTC7A, TTC8, TTF1, TTF2, TTI2, TTK, TTLL5, TTPAL, TUBA1B, TUBA1C, TUBA4A, TUBA4B, TUBB2A, TUBB3, TUBB4B, TUBE1, TUBGCP5, TUBGCP6,
TUFM, TULP3, TUSC2, TUT1, TVP23B, TVP23C, TVP23C-CDRT4, TWF1, TWF2, TWNK, TXN2, TXNDC12, TXNDC15, TXNDC17, TXNIP, TXNL4B, TYK2, TYRO3, TYW1, TYW1B, TYW3, U2AF1L4, UBA3, UBA52, UBALD1,
UBASH3A, UBB, UBC, UBE2A, UBE2B, UBE2D1, UBE2D4, UBE2M, UBE2Q1, UBE2Q2P1, UBE2S, UBE3D, UBFD1, UBL3, UBL4A, UBL5, UBL7, UBLCP1, UBN1, UBQLN4, UBR4, UBR7, UBXN11, UBXN2B, UBXN6,
UCK1, UEVLD, UFC1, UFL1, UFSP1, UFSP2, UGDH, UGGT2, ULK1, ULK3, UNC119, UNC119B, UNC13B, UNC13D, UNC50, UNC93B1, UNG, UNKL, UPF3A, UPF3B, UQCC2, UQCC3, UQCC5, UQCR10, UQCRC1,
UQCRC2, UQCRH, UQCRQ, URB1, URB1-DT, URGCP, UROD, UROS, USB1, USE1, USF1, USF2, USF3, USP11, USP19, USP27X, USP28, USP30, USP31, USP35, USP39, USP4, USP40, USP46, USP49,
USP5, USP51, USP53, UTP14A, UTP15, UTP18, UTP20, UTP25, UTP4, UTP6, UVSSA, UXT, VAMP1, VAMP2, VAMP3, VAMP4, VAMP8, VASN, VAV1, VCF2, VCP, VCPKMT, VIM, VIPAS39, VKORC1,
VKORC1L1, VMA12, VMA22, VPS16, VPS18, VPS25, VPS28, VPS33A, VPS35, VPS35L, VPS39, VPS41, VPS45, VPS4B, VPS53, VPS72, VPS8, VPS9D1, VSIR, VSTM4, VTI1B, VWA1, WARS2, WAS, WASH2P,
WASH3P, WASHC2C, WASHC3, WASHC5, WBP11, WBP1L, WBP2, WDHD1, WDPCP, WDR11, WDR13, WDR18, WDR19, WDR24, WDR3, WDR31, WDR35, WDR37, WDR41, WDR45, WDR47, WDR5, WDR55, WDR62, WDR70,
WDR73, WDR76, WDR81, WDR83, WDR83OS, WDR87, WDR91, WDTC1, WFDC3, WHAMMP2, WHAMMP3, WIPF2, WIPF3, WIPI2, WNK4, WNT5B, WRAP53, WRAP73, WSB2, WWOX, WWP2, XAB2, XBP1, XKR9, XPC,
XPNPEP1, XPO5, XRCC1, XRCC6, XTBD1, XYLT2, YAE1, YARS1, YBEY, YIF1A, YIPF1, YIPF2, YIPF4, YIPF5, YJU2, YJU2B, YKT6, YPEL5, YRDC, YTHDC2, ZBED5, ZBED8, ZBED8L, ZBTB11, ZBTB14,
ZBTB2, ZBTB20, ZBTB26, ZBTB3, ZBTB33, ZBTB37, ZBTB4, ZBTB42, ZBTB45, ZBTB47, ZBTB49, ZBTB6, ZBTB7A, ZC3H10, ZC3H14, ZC3H6, ZC3HC1, ZC4H2, ZCCHC10, ZCCHC17, ZCCHC24, ZCCHC3, ZCCHC4, ZCCHC9, ZDHHC12,
ZDHHC13, ZDHHC16, ZDHHC24, ZDHHC4, ZEB1, ZEB1-AS1, ZER1, ZFAND1, ZFAND2A, ZFAND2B, ZFAND4, ZFAS1, ZFAT, ZFP30, ZFP41, ZFP62, ZFP64, ZFP69, ZFP69B, ZFP82, ZFP92, ZFYVE1, ZFYVE19, ZFYVE26, ZFYVE27,
ZGPAT, ZGRF1, ZIC2, ZIC5, ZKSCAN2, ZKSCAN4, ZMAT2, ZMAT3, ZMAT5, ZMIZ2, ZMYM3, ZMYM6, ZMYND12, ZNF10, ZNF100, ZNF101, ZNF112, ZNF133, ZNF134, ZNF136, ZNF14, ZNF140, ZNF142, ZNF143, ZNF16,
ZNF165, ZNF17, ZNF180, ZNF181, ZNF182, ZNF184, ZNF197, ZNF2, ZNF200, ZNF204P, ZNF205, ZNF212, ZNF213, ZNF219, ZNF22, ZNF22-AS1, ZNF224, ZNF226, ZNF227, ZNF23, ZNF230, ZNF248, ZNF25, ZNF251, ZNF252P,
ZNF252P-AS1, ZNF253, ZNF254, ZNF257, ZNF26, ZNF260, ZNF264, ZNF266, ZNF268, ZNF274, ZNF276, ZNF28, ZNF283, ZNF296, ZNF30, ZNF300, ZNF300P1, ZNF304, ZNF318, ZNF319, ZNF32, ZNF322, ZNF324, ZNF324B, ZNF333,
ZNF335, ZNF337, ZNF33A, ZNF33B, ZNF341, ZNF343, ZNF347, ZNF35, ZNF350, ZNF354B, ZNF37A, ZNF37BP, ZNF391, ZNF394, ZNF395, ZNF396, ZNF397, ZNF398, ZNF408, ZNF41, ZNF414, ZNF417, ZNF420, ZNF425, ZNF426,
ZNF428, ZNF429, ZNF43, ZNF430, ZNF431, ZNF432, ZNF433, ZNF436, ZNF436-AS1, ZNF438, ZNF44, ZNF440, ZNF441, ZNF442, ZNF443, ZNF444, ZNF45, ZNF468, ZNF474, ZNF48, ZNF480, ZNF485, ZNF487, ZNF490, ZNF493,
ZNF496, ZNF497, ZNF500, ZNF501, ZNF510, ZNF512B, ZNF513, ZNF514, ZNF517, ZNF519, ZNF524, ZNF542P, ZNF543, ZNF544, ZNF546, ZNF548, ZNF552, ZNF554, ZNF555, ZNF557, ZNF559, ZNF559-ZNF177, ZNF561, ZNF564, ZNF566,
ZNF567, ZNF572, ZNF573, ZNF574, ZNF576, ZNF579, ZNF583, ZNF584, ZNF587, ZNF593, ZNF594, ZNF596, ZNF597, ZNF599, ZNF600, ZNF607, ZNF611, ZNF613, ZNF614, ZNF616, ZNF619, ZNF620, ZNF621, ZNF622, ZNF623,
ZNF624, ZNF626, ZNF629, ZNF630, ZNF641, ZNF646, ZNF649, ZNF653, ZNF668, ZNF669, ZNF674, ZNF681, ZNF684, ZNF687, ZNF688, ZNF689, ZNF69, ZNF691, ZNF695, ZNF696, ZNF697, ZNF7, ZNF70, ZNF700, ZNF701,
ZNF702P, ZNF707, ZNF708, ZNF710, ZNF714, ZNF717, ZNF721, ZNF726, ZNF740, ZNF746, ZNF747, ZNF749, ZNF75A, ZNF76, ZNF761, ZNF765, ZNF767P, ZNF768, ZNF77, ZNF771, ZNF774, ZNF776, ZNF778, ZNF780A, ZNF780B,
ZNF783, ZNF784, ZNF785, ZNF786, ZNF788P, ZNF789, ZNF79, ZNF791, ZNF792, ZNF799, ZNF8, ZNF805, ZNF808, ZNF81, ZNF813, ZNF816, ZNF816-ZNF321P, ZNF821, ZNF823, ZNF830, ZNF837, ZNF839, ZNF84, ZNF841, ZNF844,
ZNF845, ZNF846, ZNF850, ZNF862, ZNF876P, ZNFX1, ZNG1A, ZNG1B, ZNG1C, ZNG1E, ZNG1F, ZNHIT1, ZNHIT2, ZNRF2P1, ZP3, ZPR1, ZSCAN2, ZSCAN20, ZSCAN21, ZSCAN22, ZSCAN25, ZSCAN26, ZSCAN31, ZSCAN9, ZSWIM1,
ZSWIM3, ZSWIM7, ZW10, ZWINT, ZXDB, ZYX

Gene set: H3K79me2_K562_hg19_1
